Relations of Homo sapiens B3GNT9 in MSigDB transcription factor motif sets, through Pathway Commons

B3GNT9 has its expression controlled by ARNT; MAX; MYC; ZBTB18.